# carnitine metabolic process

Organism: Escherichia coli K-12
Source: Gene Ontology annotations
Aspect: biological process
Evidence codes: EXP inferred from experiment; IBA biological aspect of ancestor; IEA electronic annotation; IEP expression pattern; IMP mutant phenotype

The chemical reactions and pathways involving carnitine (hydroxy-trimethyl aminobutyric acid), a compound that participates in the transfer of acyl groups across the inner mitochondrial membrane.

Genes annotated directly (6):
- caiE (putative transferase CaiE): acts upstream of or within, IMP PMID:7815937 | involved in, IBA; IEA
- caiF (DNA-binding transcriptional activator CaiF): acts upstream of or within, EXP PMID:8631699
- fixA (putative electron transfer flavoprotein FixA): acts upstream of or within, IMP PMID:12081978 | involved in, IEA
- fixB (putative electron transfer flavoprotein FixB): acts upstream of or within, IMP PMID:12081978 | involved in, IEA
- fixC (putative oxidoreductase FixC): acts upstream of or within, IEP PMID:7473063 | involved in, IBA
- paaY (2-hydroxycyclohepta-1,4,6-triene-1-carboxyl-CoA thioesterase): involved in, IBA

Genes annotated directly: involved in, IEA (7):
yeaX, caiT, caiA, caiD, yeaW, caiB, caiC

Identifier: GO:0009437
Synonyms: carnitine metabolism; vitamin Bt metabolic process; vitamin Bt metabolism
Parent terms: is a amino-acid betaine metabolic process
Child terms with annotated genes: carnitine catabolic process (4)
